Relations of Homo sapiens CHFR in curated interaction databases, through Pathway Commons

CHFR interacts with AKT1 (BioGRID) [PMID 30060952]; APEX1 (BioGRID) [PMID 28986522]; AURKA (BIND/BioGRID/HPRD) [PMID 15793587, 18592005, 19182791]; BRD4 (IntAct) [PMID 16169070]; C5orf24 (IntAct/BioGRID) [PMID 28514442, 33961781]; CBLC (IntAct/BioGRID) [PMID 22493164]; CCT7 (HPRD) [PMID 16169070]; CDC20 (BioGRID) [PMID 19182791]; CDK5 (BioGRID) [PMID 19182791]; CHD1L (BioGRID) [PMID 31322269]; CUL3 (BioGRID) [PMID 35563538]; DTX3 (IntAct/BioGRID) [PMID 26186194, 28514442, 33961781]; EEF1G (IntAct/BioGRID/HPRD) [PMID 16169070]; GABBR1 (IntAct/HPRD) [PMID 16169070]; GRB10 (BioGRID) [PMID 25578860]; GRB14 (BioGRID) [PMID 25578860]; HDAC1 (BioGRID) [PMID 19182791]; HDAC2 (BioGRID) [PMID 19182791]; HLTF (BioGRID) [PMID 19182791, 20388495]; ITGAE (IntAct/HPRD) [PMID 16169070]; KIF22 (BioGRID) [PMID 19321445]; LRP1 (BioGRID) [PMID 23241409]; MAD2L1 (BioGRID) [PMID 18592005]; MCM2 (BioGRID) [PMID 19182791]; PARP1 (IntAct/DIP/BioGRID) [PMID 18172500, 19182791, 22337872, 23268447, 26356822, 31616951 and 1 more].
CHFR interacts with PBK (BioGRID) [PMID 24012691]; PCNA (BioGRID) [PMID 19182791]; PLK1 (BioGRID) [PMID 11807090, 19182791, 34140642]; PML (BIND/BioGRID/HPRD) [PMID 15467728]; RANBP2 (BioGRID) [PMID 19182791]; RELA (BioGRID) [PMID 19448676]; RIGI (BioGRID) [PMID 32513696]; RNF125 (IntAct/BioGRID) [PMID 22493164]; RNF126 (BioGRID) [PMID 34388456]; RNF7 (IntAct/BioGRID) [PMID 22493164]; SIN3A (BioGRID) [PMID 19182791]; SIRT1 (BioGRID) [PMID 27883020]; SMARCA4 (BioGRID) [PMID 22285184]; SMARCB1 (BioGRID) [PMID 22285184]; SMARCD1 (BioGRID) [PMID 22285184]; TPT1 (IntAct) [PMID 18504434]; TRIM25 (BioGRID) [PMID 29117863]; TRIM9 (IntAct/BioGRID) [PMID 22493164]; UBE2D1 (IntAct/BioGRID) [PMID 11807090, 19549727, 20388495, 22285184, 32296183]; UBE2D2 (IntAct/BioGRID) [PMID 11807090, 11912157, 19182791, 19549727, 29643511, 32296183]; UBE2D3 (IntAct/BioGRID) [PMID 11912157, 19549727, 23268447]; UBE2D4 (IntAct/BioGRID) [PMID 19549727]; UBE2E1 (IntAct/BioGRID) [PMID 19549727]; UBE2E2 (IntAct/BioGRID) [PMID 19549727, 32296183]; UBE2E3 (IntAct/BioGRID) [PMID 19549727, 32296183].
CHFR interacts with UBE2I (BioGRID) [PMID 23131550]; UBE2L1 (BioGRID) [PMID 11807090]; UBE2N (IntAct/BioGRID) [PMID 19549727, 23268447]; UBE2W (IntAct/BioGRID) [PMID 19549727]; USP7 (BioGRID) [PMID 17442268, 19182791]; VIM (BioGRID) [PMID 19182791]; WDR47 (IntAct/HPRD) [PMID 16169070]; ZEB1 (BioGRID) [PMID 34462429].